SIX3 (SIX homeobox 3)
Homo sapiens, ChEA3 tissue library, muscle

Content: genes co-expressed with the factor in samples of this tissue

Co-expressed genes (300):
RP11-324H7.1, KAT7, OR52J1P, FSCN3, ARHGEF26, VN1R31P, CU104787.1, FGF8, RP11-107P7.2, SPACA1, ANK3, BIRC7, H3P36, RP11-536C10.21, CPEB1, LDLRAD2, PRRT2, NKAIN4, RP11-691N7.6, CSAG3, TMEM144, OR6C71P, VN1R36P, AL031601.5, KATNBL1P1,
CSAG1, OR5M12P, RP11-180I4.1, CTRL, RP11-118H4.3, OR4C16, OR6C75, DPP6, RP11-864N7.1, SRGAP1, AC009313.2, CTD-2062F14.2, EEF1A1P31, ZNHIT1, RP11-603B24.6, OR6C76, MARK2P5, ZNF462, RP11-354K4.1, H4C3, ZNF688, RP11-123C21.2, HNRNPA1P40, RP11-484L7.1, RP11-419N10.6,
RP11-536C10.14, MMAB, OR14C36, OR5F1, BMS1P19, CST12P, OR7E41P, FABP5P4, RP11-235G24.2, CUX2P1, MIXL1, OR4A3P, OR5BC1P, RP5-994D16.11, FAHD2CP, OR4P4, RP4-753D5.3, OR7E103P, CD37, AC005752.10, CFC1B, RP3-499B10.3, MTND2P7, RP11-814E24.1, OR6C64P,
RP11-318G8.2, HMGB3P5, AP000619.5, RPS26P30, OR11G1P, PRDM14, ATP5F1EP1, NEFMP1, RP11-85L21.5, RP13-93L13.2, RP11-265D19.7, AC012497.2, RP11-483E23.3, APOBEC3AP1, TTC39CP1, SHH, SLC60A2P1, IGKV3D-25, OR4G11P, H3P6, RPS28, RP1-190J20.2, DCD, RP11-529A4.9, HMGN2P26,
OR4C48P, RPL7P9, AC104698.2, PLD5, NICOL1, OR6C7P, ZNF397, RP11-567B20.2, OPRPN, CMTM7, RP11-622J9.1, NEK4P3, RP11-358N4.5, RP11-955H22.4, NMD3, RP11-506B6.5, RPS29, MED28P6, CTD-2345H1.1, RP11-296C13.1, C10orf120, RP5-937E21.1, RIT1, CTC-575D19.1, GAGE12H,
RP11-563H6.1, RP11-468N14.1, RP11-38O23.4, GEMIN6, RGS16, OR2Y1, EI24P3, CTB-186H2.2, HMGB3P19, RP11-543F8.3, GAGE12E, ANKS1B, CDIN1, RP11-617O8.1, OR5T3, C20orf144, OR5BN2P, KNOP1P1, FBLL1, NDUFAF8, B3GNTL1P1, RP11-490P13.2, PLAG1, RP11-408E1.1, CAPN12,
OR5M14P, MTND5P21, RP11-144G6.13, SPATA17, RHD, RP11-305A4.5, H4C15, OR6C74, SCYL3, OR8H2, RP1-321E8.4, CFAP53P1, RP5-928E24.4, OR10R2, ANKRD13D, RP11-583F24.5, POLR3GP2, RP11-983G14.5, OR8V1P, RP11-275O18.1, AC073143.1, RP1-321E8.5, SLC24A2, RP11-510D21.2, ARID5B,
RIC8B, RP5-1193P9.4, RAB28P4, VN1R79P, DTX2, RP11-5K16.3, OR4K2, RP11-227H4.1, RP11-244C20.2, RP11-350E12.6, CST8, RP11-753E22.2, LL22NC03-30E12.10, CEND1P1, RPS6P7, OR4G4P, RP1-69B13.2, AC079776.6, MSRB2, CTD-2576D5.3, RPS19BP1, RBM22P2, OR4D7P, TCEAL5, VN1R17P,
OR4T1P, RAB28P1, LYPD4, SAG, HMGB3P26, MSR1, EI24, TRAPPC5, STPG1, RP11-647P12.2, SPATA4, PCMTD1P2, ZP3, SLC18A3, RPS23P8, NEUROD1, BLOC1S3, AC073551.1, RPS14P4, CTD-3020H12.3, ME2, TIMM13, RPL21P9, LCMT2, RP11-358L22.2,
UBXN6, AC140725.8, RP11-284L19.1, OR6D1P, RP11-769N22.2, HMGB1P38, OR7E25P, ATP5ME, TAS2R41, VN1R74P, RNASEH2C, CNOT7, NSUN5P2, UBE2D2, GARIN2, RP11-1057N3.2, HMGB1P47, PCDHA1, RP11-113I24.1, SUPT4H1, OR4U1P, RP11-81B23.1, RP11-561G1.3, PUS3, AJ239321.3,
RP11-953B20.2, RP11-552J9.12, IGHVIII-20-2, CD72, RP13-644M16.2, RP11-694O4.1, CCNI2, SOX4, RP1-197J16.2, NDUFS6, ZNF333, NANOGNBP1, PGM5P2, RP11-24B13.2, RP11-344L13.1, TOMM6, RP11-403N16.5, HMGB1P42, PCDHA5, OR8G1, ZNF285, TMEM134, OTX2, BTBD7P1, RP3-455E7.1,
ADA, GPATCH11P1, OR4K16P, PPP1R2C, TCF25, STK3, CTD-3051L14.13, RP11-628J14.1, AC005086.1, LAMTOR1, DNAJC30, SSC4D, CYP2C44, OR4C49P, RP11-88E18.1, APOOP1, EXPH5, XXBAC-BPGBPG34I8.2, RP11-208C17.4, SCAMP5, Z97634.3, CBX1P5, RPSAP48, RP11-542E6.3, MYADML
